# regulation of stem cell population maintenance

Organism: Rattus norvegicus
Source: Gene Ontology annotations
Aspect: biological process
Evidence codes: IBA biological aspect of ancestor; IEA electronic annotation; ISO sequence orthology; ISS sequence or structural similarity

Any process that modulates the frequency, rate or extent of stem cell population maintenance.

Genes annotated directly (9):
- Cnot1 (CCR4-NOT transcription complex, subunit 1): involved in, IEA; ISO
- Cnot2 (CCR4-NOT transcription complex, subunit 2): involved in, IBA; IEA; ISO
- Cnot3 (CCR4-NOT transcription complex, subunit 3): involved in, IBA; IEA; ISO
- Elavl1 (ELAV like RNA binding protein 1): involved in, IEA; ISO
- Hmga2 (high mobility group AT-hook 2): involved in, ISS; IEA; ISO
- Kat2a (lysine acetyltransferase 2A): involved in, ISO
- Ptn (pleiotrophin): involved in, ISS; ISO
- Wdr43 (WD repeat domain 43): involved in, IEA; ISO
- Zc3h13 (zinc finger CCCH type containing 13): involved in, ISO

Genes annotated directly: acts upstream of or within, ISO (8):
Smo, Sav1, Tcf7l1, Kdm3a, Tal1, Tcl1a, Nfya, Ncoa3

Further genes annotated to more specific terms (22):
- Bclaf3 (BCLAF1 and THRAP3 family member 3)
- Bmp7 (bone morphogenetic protein 7)
- Dsg2 (desmoglein 2)
- Esrrb (estrogen-related receptor beta)
- Kdm2b (lysine demethylase 2B)
- Lbh (LBH regulator of WNT signaling pathway)
- Loxl2 (lysyl oxidase-like 2)
- Mir145 (microRNA 145)
- Myc (MYC proto-oncogene, bHLH transcription factor)
- Prdm14 (PR/SET domain 14)
- Rest (RE1-silencing transcription factor)
- Sirt6 (sirtuin 6)
- Taf5l1 (TATA-box binding protein associated factor 5 like 1)
- Taf6l (TATA-box binding protein associated factor 6 like)
- Tead1 (TEA domain transcription factor 1)
- Tead3 (TEA domain transcription factor 3)
- Tead4 (TEA domain transcription factor 4)
- Tp63 (tumor protein p63)
- Wnt9b (Wnt family member 9B)
- Yap1 (Yes1 associated transcriptional regulator)
- Zfp322a (zinc finger protein 322a)
- Zfp706 (zinc finger protein 706)

Identifier: GO:2000036
Parent terms: is a regulation of developmental process; is a regulation of multicellular organismal process
Regulates: regulates stem cell population maintenance
Child terms with annotated genes: negative regulation of stem cell population maintenance (5); positive regulation of stem cell population maintenance (15); regulation of somatic stem cell population maintenance (7)
